Compound: ADTN DIPROPYL 6,7
Species: Homo sapiens
Database: Probes & Drugs

Targets (10):
- ADRA1A (adrenoceptor alpha 1A): biochemical pActivity 4.62
- ADRA1B (adrenoceptor alpha 1B): biochemical pActivity 4.62
- ADRA1D (adrenoceptor alpha 1D): biochemical pActivity 4.62
- ADRA2A (adrenoceptor alpha 2A): biochemical pActivity 7.06
- ADRA2B (adrenoceptor alpha 2B): biochemical pActivity 7.06
- ADRA2C (adrenoceptor alpha 2C): biochemical pActivity 7.06
- DRD2 (dopamine receptor D2): biochemical pActivity 7.6
- DRD3 (dopamine receptor D3): biochemical pActivity 9.17
- DRD4 (dopamine receptor D4): biochemical pActivity 8.06
- FYN (FYN proto-oncogene, Src family tyrosine kinase): biochemical pActivity 4.3
